autosomal dominant nonsyndromic deafness 25
Saccharomyces cerevisiae S288C, Alliance of Genome Resources disease annotations

An autosomal dominant nonsyndromic deafness that is characterized by postlingual onset in the second-sixth decade of life with high frequency progressive hearing loss and has material basis in mutation in the SLC17A8 gene on chromosome 12q23.

Identifier: DOID:0110555
Synonyms: autosomal dominant deafness 25; AUTOSOMAL DOMINANT NONSYNDROMIC HEARING LOSS 25; DFNA25; SLC17A8-RELATED CONDITION
Parent terms: is a autosomal dominant nonsyndromic deafness
Evidence codes: IEA electronic annotation

Associated genes (4):
- FEN2 (Fen2p): implicated via orthology, IEA based on Slc17a8 (Mmu)
- SEO1 (putative permease SEO1): implicated via orthology, IEA based on Slc17a8 (Mmu)
- VHT1 (Vht1p): implicated via orthology, IEA based on Slc17a8 (Mmu)
- YVC1 (Yvc1p): implicated via orthology, IEA based on Trpv4 (Mmu)
